ELK4 (ETS transcription factor ELK4)
Homo sapiens, ChEA3 tissue library, lung

Content: genes co-expressed with the factor in samples of this tissue

Co-expressed genes (300):
ASH1L, ZC3H11A, KMT2C, PARP14, VPS13D, MYCBP2, DMXL1, BLTP1, MTR, SPG11, AFF1, LPP, PHC3, BRWD1, RC3H1, MED13, MAP3K2, SETX, CEP350, DDX6, USP24, UBN2, LNPEP, VPS13C, ZBTB37,
USP34, BPTF, XRN1, SCAF11, UTRN, UBR3, AKAP11, MED13L, NR2C2, BMP2K, CHD9, DYRK1A, PATJ, ARHGEF12, PRRC2C, AFF4, HERC1, TMEM14EP, SMG1, PURA, SMG1P1, UBR2, ZBED6, DICER1, ATG2B,
PCNX1, HELZ, BRAF, RP11-274B21.1, WDFY3, WNK1, GOLGB1, RNF169, ATM, SETD2, HIPK3, RP11-1023L17.1, MACF1, DOP1A, MARF1, PRR14L, PIKFYVE, TEP1, CHD2, CDK13, PHF3, MRTFB, NCOA2, TUT4, BAZ2B,
AKAP9, TBL1XR1, DMTF1, SP1, RALGAPA2, ZDHHC21, RNF213, ARFGEF1, EP300, MTRNR2L11, HIVEP1, MDN1, RANBP2, ZNF460, CDC42BPA, MON2, ATAD2B, LRBA, NF1, WDR26, NPIPB4, SENP6, DGKH, NKTR, DTX3L,
NSD1, FRYL, TULP4, MGA, RP1-224A6.8, INO80D, BIRC6, SLK, SCAF8, JMJD1C, ZBTB44, KANSL1, BTAF1, OGT, ALMS1, DDX17, LCOR, SMC5, KDM7A, CCDC186, ACAP2, NBEAL1, ZNF451, CFLAR, TNRC6B,
PHIP, ATXN1, MDM4, ZNF33A, ZMYM2, SOS1, ATRX, USF3, ZBTB41, DST, ZNF292, AHR, NUFIP2, KANSL1L, NRSN1, NIPBL, PDS5A, LATS1, N4BP2L2, RBM26, TRANK1, TANC1, TRIP12, MTRNR2L1, VPS13A,
HECTD4, TRIP11, HOOK3, ARID1B, ATOSA, CLOCK, TOR1AIP2, CPLANE1, XIAP, RICTOR, RREB1, SETBP1, ZFYVE16, ERBIN, TARBP1, TASOR, NBPF19, VCPIP1, APOL6, ITPR2, MYSM1, NBPF10, VPS13B, CHD6, PIK3CA,
SOS2, BRWD3, TP53INP1, SKIL, ZNF678, DDI2, SNX13, LRRC37A4P, NPIPB5, DOCK9, PPP1R12B, ANKRD17, ANGEL2, ANKRD36, ITPR1, WDR11, CRYBG3, EPS15, FNDC3B, PUM2, RNF217, UHMK1, SESN3, PFN1P2, KMT2A,
ANKHD1, ARHGAP12, RAPH1, CEP192, NHLRC2, ACOX1, ATXN7, BMPR2, RIF1, MIA3, DOCK1, MAP3K1, ZNF621, KLHL24, CH17-472G23.4, PLEKHG1, VPS54, UBR5, PIK3C2A, STRN, SPEN, GOLGA4, PCM1, HMCN1, ZNF736,
YTHDC2, USP25, AFDN, ZNF91, BOD1L1, PGGT1B, TSHZ2, AAK1, BDP1, SMARCA2, COBLL1, CPEB4, ARFGEF2, UBR1, STAT2, ABCA5, SYNE1, CTD-2024I7.1, MAST4, FBXW7, KIDINS220, SMAD4, AKAP13, OGA, TET2,
PRDM2, NIPAL2, ZNF264, KIAA1217, DOCK4, ZBTB20, EEA1, MAML2, PLCG2, TRIM33, INSR, ERAP1, GCC2, BRD10, SPRED1, KMT2D, TNRC6A, ITSN2, NBPF12, SP3, EVI5, ZNF407, CIITA, ZBTB40, NDUFB4P6,
ATP11B, EPC2, SERINC5, USP53, KIAA1671, ATF7IP, KAT6B, JAK2, MFN1, SFT2D2, SZT2, DENND1B, SON, KIF1B, ZFC3H1, RP11-568G11.4, TCF20, FBXO11, RNPC3, MAP3K4, LYST, SLC5A3, ZZEF1, AP000769.1, SPAG9
